GO term: protein geranylgeranylation
Species: Schizosaccharomyces pombe
Database: Gene Ontology annotations
Description: The covalent attachment of a geranylgeranyl group to a protein.
Identifier: GO:0018344
Synonyms: protein amino acid geranylgeranylation
Parent terms: is a protein prenylation
Aspect: biological process
Evidence codes: ISS sequence or structural similarity

Genes annotated directly: involved in, ISS (4):
- bet4 (Rab geranylgeranyltransferase alpha subunit)
- cwg2 (geranylgeranyltransferase type 1 beta subunit Cwg2)
- cwp1 (geranylgeranyltransferase type 1 alpha subunit Cwp1)
- ptb1 (geranylgeranyltransferase type 2 beta subunit Ptb1)
